Set: Galabiosylceramide (d18:1/22:0)
Species: Homo sapiens
Database: Harmonizome dataset HMDB Metabolites of Enzymes
Link: http://www.hmdb.ca/metabolites/HMDB04836
Set type: metabolite
Association: protein-metabolite associations by manual literature curation
Measurement: association by literature curation

Genes (59):
- ABCA7 (ATP binding cassette subfamily A member 7)
- ACER1 (alkaline ceramidase 1)
- ACER2 (alkaline ceramidase 2)
- ASAH1 (N-acylsphingosine amidohydrolase 1)
- ASAH2 (N-acylsphingosine amidohydrolase 2)
- ASAH2B (N-acylsphingosine amidohydrolase 2B)
- B3GALT5 (beta-1,3-galactosyltransferase 5)
- B3GNT5 (UDP-GlcNAc:betaGal beta-1,3-N-acetylglucosaminyltransferase 5)
- CD1A (CD1a molecule)
- CD1B (CD1b molecule)
- CD1C (CD1c molecule)
- CD1D (CD1d molecule)
- CD1E (CD1e molecule)
- CERS1 (ceramide synthase 1)
- CERS5 (ceramide synthase 5)
- CERT1 (ceramide transporter 1)
- CPTP (ceramide-1-phosphate transfer protein)
- ENPP7 (ectonucleotide pyrophosphatase/phosphodiesterase 7)
- GAL3ST1 (galactose-3-O-sulfotransferase 1)
- GALC (galactosylceramidase)
- GBA1 (glucosylceramidase beta 1)
- GBA2 (glucosylceramidase beta 2)
- GBGT1 (globoside alpha-1,3-N-acetylgalactosaminyltransferase 1 (FORS blood group))
- GLA (galactosidase alpha)
- GLTP (glycolipid transfer protein)
- GLTPD2 (glycolipid transfer protein domain containing 2)
- GM2A (ganglioside GM2 activator)
- GPAA1 (glycosylphosphatidylinositol anchor attachment 1)
- KLRB1 (killer cell lectin like receptor B1)
- LBP (lipopolysaccharide binding protein)
- NPC2 (NPC intracellular cholesterol transporter 2)
- PIGA (phosphatidylinositol glycan anchor biosynthesis class A)
- PIGB (phosphatidylinositol glycan anchor biosynthesis class B)
- PIGC (phosphatidylinositol glycan anchor biosynthesis class C)
- PIGF (phosphatidylinositol glycan anchor biosynthesis class F)
- PIGG (phosphatidylinositol glycan anchor biosynthesis class G (EMM blood group))
- PIGH (phosphatidylinositol glycan anchor biosynthesis class H)
- PIGK (phosphatidylinositol glycan anchor biosynthesis class K)
- PIGL (phosphatidylinositol glycan anchor biosynthesis class L)
- PIGM (phosphatidylinositol glycan anchor biosynthesis class M)
- PIGN (phosphatidylinositol glycan anchor biosynthesis class N)
- PIGO (phosphatidylinositol glycan anchor biosynthesis class O)
- PIGP (phosphatidylinositol glycan anchor biosynthesis class P)
- PIGQ (phosphatidylinositol glycan anchor biosynthesis class Q)
- PIGS (phosphatidylinositol glycan anchor biosynthesis class S)
- PIGT (phosphatidylinositol glycan anchor biosynthesis class T)
- PIGU (phosphatidylinositol glycan anchor biosynthesis class U)
- PIGV (phosphatidylinositol glycan anchor biosynthesis class V)
- PIGW (phosphatidylinositol glycan anchor biosynthesis class W)
- PIGX (phosphatidylinositol glycan anchor biosynthesis class X)
- PIGY (phosphatidylinositol glycan anchor biosynthesis class Y)
- PIGZ (phosphatidylinositol glycan anchor biosynthesis class Z (Gwada blood group))
- PLEKHA8 (pleckstrin homology domain containing A8)
- PLEKHA8P1 (pleckstrin homology domain containing A8 pseudogene 1)
- SMPD1 (sphingomyelin phosphodiesterase 1)
- SMPD2 (sphingomyelin phosphodiesterase 2)
- SMPD3 (sphingomyelin phosphodiesterase 3)
- SMPD4 (sphingomyelin phosphodiesterase 4)
- UGCG (UDP-glucose ceramide glucosyltransferase)
